Disease: neonatal diabetes mellitus with congenital hypothyroidism
Species: Homo sapiens
Database: GenCC gene-disease validity submissions
Identifier: MONDO:0012436

Genes (2):
- IL2RA (interleukin 2 receptor subunit alpha): strong (autosomal recessive, Genomics England PanelApp)
- GLIS3 (GLIS family zinc finger 3): strong (autosomal recessive, Ambry Genetics); strong (autosomal recessive, Genomics England PanelApp); strong (autosomal recessive, Labcorp Genetics (formerly Invitae)) PMID:12966531 PMID:16715098; supportive (autosomal recessive, Orphanet) PMID:16715098; 2 more
